Organism: Homo sapiens
Source: DIANA-TarBase v9

Targets supported by HITS-CLIP (2517):
OSTF1 GABRA2 PSKH1 FOXO1 DNAJA2 TOP2A HPF1 ETFDH CREB5 PDS5A BACH2 TSHZ1 PTPN3 RO60 TBL1XR1 CPSF6 KLF10 SSH2 HTT CMTM6 PHIP TENT4A TBCB NCOA4 PLEKHA1
KIF21A SCN5A HAS2 CCDC71L APBB2 TMEM131 PHF1 HLCS LRBA GPR4 RUBCN TRERF1 TGIF2-RAB5IF SMG7 SMAD4 ZNF263 ST8SIA4 ITGAV ENSG00000282034 ARFGEF2 IQSEC1 HERC1 KIAA1217 CBLB TIMM9
NRM YARS1 ERN1 RBM38 ASXL1 NARF ALOX5AP MAPRE1 DCAF12 DPY19L1 AP5M1 CDKN2AIP WDFY3 TTC4 KLF4 MED1 BRD4 WDR48 NFIA COPB1 INSR YTHDF3 ARMCX3 SRSF3 RFX7
PNN ZNF430 PCDHA11 CCDC47 N4BP2 ENSG00000287856 OSBPL8 NBR1 MSANTD3 NXF1 GMNN PHACTR4 KIAA1549L MCM7 RIC1 LRP8 PIK3CA MDFIC SLC25A28 MKRN1 GOLT1B FAT1 SOCS6 APPBP2 DIRAS1
APPL1 PIM1 DOCK9 AKAP13 MAGI1 AHDC1 PDCD10 LMBRD2 MTCL1 MTMR10 LIMCH1 DDX23 RAB8B POLE SPINDOC ZDHHC18 MTMR9 C1orf21 OARD1 PCDHAC2 MARCHF9 DESI2 MMGT1 TRAPPC2 ZRANB1
ENSG00000286239 FAM168A ITPKB MET MEGF9 TEFM RANBP2 MYL6 SPIN1 HNRNPLL RB1CC1 ELMOD2 CSMD3 HSDL1 EIF3G ZMYND11 PCDH17 SEC63 SFSWAP MYL12B KIF13A ANKH RPAP2 OTUD7A BBS10
PCDHA5 BNIP2 ACSL5 BIRC6 URB1 UBE4B BCLAF3 MIGA1 STK38L MIOS ADNP BBIP1 RNF145 EID1 BRPF3 EAPP TRIM28 TBCCD1 ZNHIT6 LPCAT4 ADCY2 TRAP1 CLUH SLFN5 PALS1
ZNF106 ADIPOR2 ADAM22 GRB2 AKAP10 IL6R TAGLN2 ATAD2 TBC1D22B TMEM43 RPH3A MTOR SALL1 FIP1L1 SPOPL ID2 NAA15 RNF14 COL19A1 PRKCD ZNRF2 NHSL3 RDH11 RAI1 SLC2A2
SRSF1 OSBPL6 UBE2N HMCN1 ARL5A TFPI OLFM3 MARCHF5 IPMK ANKS1A DCAF1 CYP2U1 ENSG00000283228 RBM26 INPPL1 ZFAND4 UGP2 TRIM33 SREK1IP1 DAD1 ELAVL2 PRKAR1A ZNF431 ZNF436 ZNF654
CEBPA TNFAIP1 MAP3K15 GPR137B STK3 ZBTB1 SCAF11 MMP3 ZNF644 PLEKHO1 COG3 VAPA PBX3 SEC23IP MAPKAPK5 THAP12 UBXN4 JARID2 SCAPER ACTR3 ARK2C ARB2A DNAJA1 POMK TGFB2
HIPK2 VEGFB NRXN1 SRSF10 MSANTD3-TMEFF1 CHRM3 ANKRD52 PPP3CB COPS7A PCDHA13 B3GALNT2 KIZ FBXO28 DDR2 VPS37C HPCAL4 ZSWIM4 FHL5 EHF PURB IER5 FBXW4 OPA1 FAM107B NOL4L
R3HDM1 SSBP3 FNIP1 STXBP3 ARHGEF10 MMD SP4 ELN INTS2 SIX4 COL14A1 SNX10 STIM2 EPHA5 TMEM33 RBMS1 LARS1 ENSG00000285791 SPAG1 TGFBR1 FNDC3A LBR FHL3 ANKRD50 FUBP3
CNOT6 NUP133 PDZD2 LAPTM4A CEP76 DNAJB12 NRBF2 SAV1 TUT4 AXIN2 SRP68 DAXX BTBD1 PFKP TEX30 TBC1D23 ZNF746 SLC35F3 PPP1CB H1-2 STK39 KDM5A PPP1R9B TAF5L CPEB3
RBM12B VANGL2 ADAM10 WDR81 MAPK6 HCN1 PATJ RNF152 SRGAP1 PCDHA2 TFDP2 MTMR4 H1-0 STK38 FZD7 BUB1B WDR7 KNTC1 MTMR12 DDIT4 NFAT5 OTUD6B SLC2A1 PHF20 KCTD3
CEP350 PCGF5 MFN1 NDFIP1 CEP104 SEMA3E MATR3 PMPCB FAM91A1 TFAM NRIP1 LMO2 RBM12 POU2F1 TACC2 NISCH SUDS3 XRCC5 NOTCH3 DBT SLC40A1 BAG3 NARS1 DCTN6 MFSD6
NFYB HCCS ATXN1 ATP5F1B UTP20 AK5 SPG21 SIPA1L2 E2F3 MYL6B TMEM65 TTLL11 BTRC BAMBI ANAPC2 CSRNP2 TAOK1 PHF20L1 RICTOR ADM NSD2 TDG UBR3 DPYSL2 THOC2
MAP4K5 LIPH KCTD16 OPHN1 IRS1 BZW2 NR2C1 DPP8 TOMM70 MMP16 HNRNPK VMA12 ENSG00000290318 LAMP1 DCUN1D4 RABGGTB FBXO30 HEPACAM EIF2AK3 KCTD6 MMUT WT1 KCNG3 ANKRD13A NR4A3
UBE2B PRUNE2 MNT DMXL2 SELENOK SOD1 ARID4B P2RX5-TAX1BP3 HOXA7 TWSG1 STAG1 SLC30A7 CFH ANKAR PRDM4 PTCD3 ARFIP1 WDR36 CACNA2D1 SOCS7 PSMA3 GRID1 ZC3H11A NEDD9 CYB561
SESN1 EFNB2 C15orf61 ANKRD12 ACSL3 DNAJC27 FOXK2 DUSP6 TBC1D15 ENSG00000286235 TBCC CKAP5 PTP4A1 PITX2 CNTNAP5 USP47 DSTN TANC2 EED CYP26B1 BMERB1 TBK1 ZFYVE9 NIPA2 SLCO5A1
TMED9 AMD1 YIPF6 SORCS3 TMEM237 CMIP SEC61G ENSG00000258790 KBTBD11-OT1 ZNF727 SEC22A KRIT1 PRRT4 TTK PPP3CA NREP KCNC2 RTF1 ACBD5 KIF2A GIGYF2 ENSG00000288637 ATG101 ZNF200 SETX
BICRAL TOP2B DERL1 GYG1 HHIP SHB SPRED1 GLI3 MRTFB PIAS2 CAPN7 LPGAT1 TIMP3 TNPO3 LTBP1 UBE2C FARSB MYCN HIF1A CASK SLC35A3 RORB GATAD2B PAPSS1 STARD13
PSMD13 SSBP4 DLC1 PPP1R13B SIX1 EFTUD2 SLC6A8 SORCS1 ELAVL1 ITM2B CHMP1B MRPS23 IRF2BPL PCDHA9 FAM111B LAMTOR2 ENSG00000289694 ANLN ENSG00000256646 NOVA2 BICD2 DCTN4 PSMD3 KIAA2013 PEX14
FGF14 ING3 PHF3 EAF1 PAN3 SSX2IP ZNF484 CTNNB1 SNAP91 MRO IBTK PFKM GOLPH3 ECPAS VDAC3 TP53INP2 HOXB4 SLBP KBTBD8 NDST4 CDH2 CDK6 HYCC2 MAP3K2 CSNK2A2
NRP2 CDCA2 MAPK14 MED29 RCOR3 GPR158 BAZ2B NCALD MAP2 DLG2 HERC2 DTNA DHX9 STRAP ELF2 IPO8 PPP4R3B PIEZO1 DAG1 PPP4C CYP1B1 GOLGA6L4 DCLRE1A PTGS2 TMCC1
GLRX ADGRL3 PAX8 JAZF1 NDRG3 EPB41L2 EVI2A RIF1 BTG3 GMCL1 ZCCHC8 SMDT1 ZMYM3 MBTPS1 EVI5 FLRT2 CCDC186 ARMCX6 PTK2 KLHL11 ARAP1 TRAK2 IRX2 DCAF6 TINAGL1
RALBP1 CA8 CELF1 MED13L TAMM41 SGK1 IDS ORC4 PIGM HPCAL1 CD59 FAM135B E2F8 ZNF148 SLC71A2 NUDT11 HNRNPA3 PLPBP BCL2L2 CTR9 ANKHD1-EIF4EBP3 ENSG00000272772 POM121C MRPL27 RAB10
UBE2NL RBM43 ASXL2 BOD1L1 CAND1 PNISR QSER1 CHTF8 PAPOLG PSME3IP1 BLOC1S5-TXNDC5 IFNGR1 CTNNA3 PAQR3 CNEP1R1 TAF2 EPAS1 PCDHA4 APBA1 NEK7 GINM1 EEA1 ENSG00000285932 COG7 ARL5B
BCL9 ARNT2 RALYL PTBP3 LRATD2 FCHO2 ISCA1 PABIR2 SMARCAD1 NAB1 UNC45A SSH1 TMEFF1 GPD2 CYFIP2 TFG AHCTF1 SPTSSA FMC1-LUC7L2 TRIM22 MAGEH1 THSD7A RGL1 REV3L MBTD1
FKBP4 HIVEP1 RBM15 SORL1 RASA1 UBR2 ITM2C ZNF326 SMNDC1 HSPH1 NHLRC3 ANKHD1 ABITRAM BTBD8 PCM1 UBA3 CNTN4 KHSRP SLC4A2 MED14 UBE2W FOXO3 ASPM ISL1 ASAP1
PDGFRA FBN2 TMEFF2 MAOB LPCAT2 FBXL17 CXADR CIRSR LIFR ZNF445 SDAD1 PIP4P1 MID1IP1 STK40 BDNF DCUN1D1 DNAJB14 ABI2 SAMD8 KAT6A PIWIL4 DYRK1A INPP5A TCEAL4 MTCL2
PIK3CB SPRTN COBLL1 MCM10 SLC44A1 FN1 MRPS16 RSBN1L GABRB2 PRORP CAMKK2 PDHX NFATC3 ACTR10 MDM2 SOX11 HAS3 RNF24 DGKE LYPD6 XYLT2 TBC1D9 PTER SLC38A12 ABL2
PAPOLA ETF1 ARHGEF33 STXBP5 GABPB1 NRAS MYH9 PRDM6 OGA EOGT RSL24D1 KIFAP3 NEDD4L USP12 CAMTA1 HNRNPDL TMTC4 POMT1 TENM1 PDE7B BRWD1 SELENOF FOSL2 LTA4H POLR2B
ETS1 TLK1 KLHDC10 DBN1 TESMIN ENSG00000288710 OLFM1 NOL10 RFC2 GAD1 SLC38A1 GABARAPL1 NETO1 RPL10A EPPK1 PPM1H MT-CO2 NAMPT ARK2N HELB ENSG00000287908 PDLIM5 COL6A3 PTPN11 SERINC5
SNX3 MTBP PCDHA7 PPWD1 ZFAND3 CPSF3 UBR1 STX7 BLNK CALM1 WDR26 CSNK1G3 PLAA NCBP3 RFC3 GINS2 GABPB2 ATXN7 TJP1 RAB5B PPP6R3 PRKCSH COL5A2 SOCS4 GIT1
SEC31A RRM2 TRIO GTF2F2 PWP1 ENSG00000196826 AZI2 GMPS SUSD6 ASPNAT PRKAA1 PTPRA CCNYL1 BCL7B BIRC2 CPEB4 ERO1A WIPF2 MTM1 CDC27 PSMB3 PSMD5 MRS2 DDX21 ZBTB44
DGKI GART AASDHPPT PDHA1 WSB1 ING1 TBR1 ZNF827 DLST ZNF574 MEGF10 VPS39 NCKAP1 HACE1 MED12L NONO EIF5B MARCHF6 ATP6V1C1 HCFC2 ZC2HC1A NUDT4 TADA1 ARHGEF25 OSTC
NCEH1 NTNG1 PBX2 ARIH1 CLIC1 PRP4K GPR21 GOLM2 PHKA1 SHC3 DDX10 MKLN1 SPECC1L-ADORA2A RETREG3 STRBP FBXL4 GEMIN6 RAPGEF2 NDUFB10 LNPEP ANTXR1 KIF3A KPNA1 STRN4 ERG
GNAQ PCDHAC1 TUFT1 HEBP2 DTL INSYN2B VKORC1L1 DNAH17 SOCS5 TSNAX MELK VMP1 LDLR BRAF ZNF331 KCNA3 CASD1 DDX60 CPSF2 RPS6KA5 DOCK11 SEC24D TOMM40L PRKCE TMEM106B
CCAR1 NUDT9 DRP2 ME1 ZSWIM8 ANK3 CADM2 ENO2 RAB5A MROH7-TTC4 TSC22D2 MAP4K4 ZBTB11 PGM5 DPP10 ZNF385B CYP4X1 VPS35 GPNMB MAT2B ZFP91 ARHGAP35 CDK5R1 TCF3 APMAP
FLNA ENSG00000261611 SERP1 NEMF RARA MINDY3 BRWD3 MAD2L1 CARMIL1 ATP5MC3 MAN1A2 BPTF STXBP5L ITSN1 GABRA1 POLR1F TMEM138 MAT2A SPAST DDX56 NPEPPS CLIC4 IFT38 ATRNL1 HOXB3
TRIM2 PCNX1 SLC9A2 BRCA2 DENND5A SLC12A2 FRMD6 ZNF652 SRSF11 WASF3 PRELID1 GSK3A P3R3URF-PIK3R3 HNRNPD RPS27A KATNBL1 PTPN4 RRAGD TES SCN1A MYO9A COL1A2 EDC3 PGM2L1 CREB1
IPO9 CELF6 ZBTB8A ATP11B KSR2 TPBG MAN2B2 FA2H AFF1 SH3BGRL PIK3IP1 CLSTN3 CLGN ALCAM LRP6 TARBP2 IRX3 MID2 CCNL2 SPRED2 UBE2G1 KIAA0040 SPRY4 LANCL1 GULP1
TNFRSF11B JAK2 CD47 EIF4G3 RECQL CACNB2 COL1A1 TRAM2 CNNM1 RTKN ATXN2L LUC7L2 PLCL1 SET SCG5 CHD7 PLCB1 SYBU FZD3 MSL2 MINK1 HR EML1 ATG2B KIN
FOXK1 TET2 PYGO1 EZR MTURN GARRE1 GLCCI1 BCLAF1 HIPK1 CUEDC2 DOP1A TNFRSF1B MON2 CLASP2 TMOD3 ICMT CHRM2 CORO1C SLC4A4 CAMSAP1 GNAI1 TM9SF4 BTG1 SH3GL3 TEAD1
DCAF7 USF3 GDPD5 CLPTM1 HOOK3 EGLN1 TFAP2C TLE5 GLS TTC28 CDH8 ZNF236 FER YTHDC1 NSUN6 DPP6 COQ10B SYTL2 CSE1L FOXF1 MRE11 UTP18 PTPN12 ELOVL1 TBC1D2B
UCHL5 FRYL RUNX1T1 ARHGAP32 EXOSC1 PRKDC RNF19A JMJD4 CYFIP1 GUF1 PREP RAB9B BCOR ENSG00000288698 CDK19 SENP1 NFASC MORF4L1 PCDH8 BAHCC1 ODR4 RORA KLF6 MKS1 NAP1L3
LRP1B TMUB2 TBC1D12 VEZT ELOVL5 FKTN KANSL2 EIF4E3 PCDHA1 SEC61A1 NFE2L2 ENSG00000290180 KBTBD2 RASSF3 CASKIN2 CCND1 SCARF2 COMMD9 ATP9A SLC71A1 CDC50A SLC30A1 CDYL STYX SMURF1
SACM1L FAM76A RC3H1 WWP2 AHI1 ZNF622 LIMS1 TTL SLC39A6 NAPG ABL1 PDIK1L BTBD10 BAZ1B PACSIN2 USP7 RAB7A PSMB2 ERBIN MGRN1 WDR47 BRD1 PLEKHG1 CLK1 PPP2R2A
TMCO6 GSTO2 PTTG1IP PCDHGC4 AP2A1 DDX50 CSNK1A1 VPS13C SMAP1 PRKAA2 TAX1BP3 CNNM4 MYCBP2 INPP5E PHC2 ZNF703 ZCCHC24 MARCKS POLR1A RGMB RTTN CCNI TRIM37 NLK IGF1R
PIK3R4 STAT3 KATNB1 NAA30 DLGAP4 CHCHD5 PCSK1 ARHGEF12 C6orf62 LSM14B HMGCS1 RSBN1 NAPB TCF12 NSUN2 MID1 RFFL ZBTB20 CNST FLT1 SP2 MAML1 PPP4R1 DPYSL3 GAPVD1
TOX DHX30 DBF4 TAF4 MYO9B NDC80 MCM3 MYO6 ZBTB7A MRPS22 LIG4 PIGN TIMM8A CIAO1 KRAS ZNF141 WDFY1 TM2D1 AP3M2 SLC9A6 MAP1A PCMTD1 FOCAD TF ASB8
BECN1 NRF1 FUT8 SRCAP ABCA1 H2BC14 RBM5 ENSG00000285130 LRPPRC CPD IFT80 IGFBP5 APP NECTIN3 EP300 RSL1D1 GFPT1 ZHX1 NR3C1 MAPK3 MAP1B SLU7 NPHP3-ACAD11 CXXC5 PPIG
CCNY AFTPH SHISA2 YTHDC2 PARP6 GRIA3 GABRB3 SLC8A3 PIK3R1 FOXP1 UBE2Q2 ENSG00000285542 PPP4R3A NFKB1 WASL DOLK ENSG00000289027 MYCBP ARL6IP1 AP3S1 NPAS2 PCNP ELOVL6 PI4KA LYN
ENSG00000272617 COX15 TXNRD1 TRIM3 ADIPOR1 TENT2 EIF4G2 VIRMA PCDHA8 ATM DNAJC1 DOCK1 CALM3 PHF12 VPS13B PFKFB3 ARPC3 GOLGA7 HIVEP3 DNAAF9 RLF GPATCH8 RPL34 FAM222B ZMYM2
HSPE1-MOB4 ARMC8 ENSG00000290263 COL8A1 ERMP1 ELAPOR2 KALRN LRP2 PCSK2 USP21 ZNF792 PLEC IRF2BP2 EPS8 SQSTM1 SFT2D2 LTV1 PKN2 MYO1D XIAP STX17 SLC4A1AP GOLGA2 AREG TUG1
ULK1 SEH1L STAT5A UHRF1 SNX7 F3 ACTN4 LRRC55 CBFA2T2 ARPC5 GGNBP2 HERPUD1 TNPO1 ALPL PSME4 PPP2CB TMEM263 ZIC2 ARFGEF1 CDC16 ZBBX VEZF1 WDR90 ARL4A FAIM
IREB2 UBE2H TXNDC5 PEAR1 ENSG00000260272 HAT1 VIP DDX39A RETREG1 INSIG1 YAF2 ZHX2 RPRD1A CDC25B RAB2A FOXJ2 EDNRA HNRNPA0 DGKD SUMF2 PAFAH1B1 LMO4 EIF4A1 CRBN USP53
MAGI2 TRPC4AP NT5DC2 SND1 UFL1 PRKACB EIF5 FAM199X RAB3B VAPB FRY PPM1L MARCHF7 FUT9 CNBP TENM3 FAT4 MYH14 ARHGAP11A-SCG5 ENSG00000274944 PRRC2C TMEM248 RPL23A ZFHX4 KMT5B
SEC11C COL13A1 YKT6 RNF229 VPS13A CDK14 OSBPL3 CCDC50 RASAL2 MRPS27 TRA2B DHX36 UTRN PCNA WASF2 PDAP1 SAR1A KBTBD11 TGM2 VPS41 UBXN7 MAN1A1 UBQLN2 CCNA2 DPH1
UIMC1 CALM2 KLHL13 ROCK2 RPS6KA2 ZZEF1 NDC1 PPIP5K2 ATXN1L FNBP4 TRAPPC11 ZC3HAV1 MRPS28 SAP30L LMNB1 SOX9 ZBTB6 PXMP4 MEGF8 PJA2 H3C7 MPHOSPH8 PUM2 LPP PRKAR2B
LAMTOR3 SEMA6C EFEMP1 GRSF1 PRR12 GTPBP10 PRKCA NKX2-1 CDK13 RIOK3 RSF1 THUMPD3 ZNF451 RAB5IF UGCG WDR17 PDCD6IP STIP1 ALG9 SETD1B NEK6 RNF180 LRRC58 MOSPD2 MARCHF8
NPNT ZSCAN29 UPF2 S100A10 NDOR1 SLC7A11 BEND3 GTF2I EPC1 ATP5MJ KIF1B SLC30A5 GPRASP1 IRS2 LRP1 FLRT3 KLHL2 GNB5 CUL5 GDA ETNK1 MAP3K9 CHL1 SSR3 HDLBP
TTBK2 MARF1 FERMT2 ARL13B CDC42 PCDHA3 PANK3 CDC37L1 CYP7B1 PDS5B FRK FBXO9 MYO1E BDP1 CHPF GNB4 KTN1 HMG20A GPR85 MBNL1 RTN3 CNIH1 FBXL16 EPRS1 TANK
NKAPD1 U2SURP CFL2 PLP1 WAC B3GALT1 SENP6 SUN1 MPRIP FAM168B SMG1 KDM7A MADD RPF2 TMEM200B PRPF39 AKAP9 IFI44L LUC7L3 C8orf44-SGK3 EXT2 FUBP1 FMR1 PIK3R3 NOC3L
UNKL HIVEP2 AGPS LOC128031833 NEDD1 MRPL16 ZC3H4 HOXA5 SKP1 ABCC10 CNNM2 GPR37 ANKRD28 REV1 FEM1C KIF16B LAMP5 PSIP1 TNRC6B SIRT2 CDC25A SKI GORASP2 PRC1 GRIA2
TPM4 CEP97 IL6ST FAT3 TMED7 PSMA4 SAMTOR PLAGL2 PHAF1 RFK UBE2D1 ANXA1 NCOA6 UNC50 SGMS1 SGCB LOXL2 NFIL3 BMPR2 USP20 MCTP1 YLPM1 PAG1 NRK RDH10
RPN1 SYNGAP1 CRLS1 ARNT PITPNB DEPDC5 HIF1AN UBE4A KMT5A CKB XPO1 FCF1 NRCAM RPS15 IPO5 PPP1R12A DOCK7 DLX6 MBNL3 API5 ID4 VPS13D RNF26 ESYT2 CCDC117
ZNF641 DHX32 PRICKLE2 BTBD7 GNAO1 RASA2 RYBP HIBCH ZMYM4 DSTYK ENSG00000280148 NPAT PSMD6 ATP2C2 POU3F4 SIK1 RAB23 PDGFC ENSG00000255508 PNRC1 ADAMTS9 SLC41A2 RAP2C TMEM170B LASP1
SEZ6 GGA1 DGKZ EHBP1 PRICKLE1 DIS3 TOMM34 FSTL1 FAM219A ASAP2 COL12A1 GATA2 PSMF1 NUDT3 IDI1 PCDHA12 MAPK1 DTX3L VCPIP1 WDR43 BAZ1A HECW2 DLG5 CX3CR1 SPATA2
AGO2 GTF3C3 GNA13 MYRIP KMT2D CTBP1 EIF2S1 LDLRAD3 SMU1 BCAT1 GXYLT1 NT5C2 FUCA1 AK4 TMX1 MACIR NHLRC2 BMAL2 SFMBT2 SEPTIN4 ATCAY TIMM8B PEX19 QKI SAMD4A
TM9SF3 DTNBP1 DIMT1 KCTD10 TMTC3 OLA1 PBRM1 TMEM11 HUWE1 ICE1 TULP4 PPP2R5C KPNA4 FOXJ3 MRPL3 GRM3 PHLDA1 SPOCK3 ALS2 PSMD12 PRRG1 TYRO3 GAN SPATA13 CENPI
PCDHA10 PDE5A FGD4 ECT2 SLC25A3 GRIN2B RASGRP1 OLFML2A TRPC1 BRD3 MTHFD2 RCBTB1 ABHD2 STK4 P3H1 ENPP1 ENSG00000285645 ATRX CDS2 USP9X TRPM7 MIEF1 HNRNPA2B1 SLC30A9 TRIP12
UBE3A SLC25A46 PTPRG TMEM167A RPA1 MACF1 GTF2H5 UNC80 FKBP1A PTEN SCARB2 SFXN1 UBFD1 EIF4E SDC4 ADGRG6 RNF20 DIXDC1 HOMER1 SYT1 DUSP16 STAU1 SERINC3 RNF149 RBPJ
DENND6A BDH1 UGDH GPX3 FOXN2 UBE2O HMGB2 NDUFC2 ATP7A ATAD3A CBLL1 DNAJA4 POLR1B NUP160 CHD8 PHF8 MOB3A CAV1 TSLIG3B MCCC1 CANX USP6 KANSL1 MTMR2 CCNE2
ARCN1 ZDHHC3 UBN2 NDST1 PHF6 JAKMIP3 PHF13 SCRN3 ZNRF3 FAAP24 FXR2 UXS1 PRPF8 TBC1D14 NR2F2 TCF7L2 TMEM67 STRN3 SLC1A2 EIF4G1 SYNJ1 ARHGAP17 DIS3L PLXDC2 SGMS2
ACAT1 TLR2 KIF20A RBM18 EIF3M MEF2A RIMKLA SLC29A1 SPPL2A NUP98 SAAL1 VWA8 ADCY3 AGFG1 GTF2A1 JAG2 SRD5A1 KIF11 RBFOX2 ANXA2 DYNC1LI2 SRP72 SF3A3 RAB5C RREB1
ENSG00000258529 LARS2 PSMA2 USP38 CCNT2 ATG7 NUDCD3 HMGXB4 LFNG ACBD3 TRPS1 NSD3 KNL1 CHD2 NCBP1 SF3B1 MEMO1 FNBP1 PRLR CAB39 SLC15A2 SNX14 CYBB MOB4 COPS3
ABCB10 AKAP11 TNS3 KHDRBS3 MBOAT2 VXN LIN7B TULP3 PGM2 ABCD3 SLC20A2 CACYBP KCNS2 INO80D P4HTM TGFBR2 FBH1 IL1RAP INPP5F RMND5A CTNNAL1 TSEN15 FBXW5 RAB22A USP24
SECISBP2L DCLK3 HDAC4 EPB41L1 CNR1 ARL4C PPP2R5A MAFB GLI2 KIAA0232 FANCF HMGB1 TIAM2 CLASP1 UBR5 TOX4 CDKAL1 FBXO38 SF3B4 DNM1L NIPA1 IGF2BP3 NAA35 ZDHHC5 TEK
DROSHA ANKRD33B ABCA5 WEE1 PCNX4 REL MAPRE3 LCOR NRDC LIX1L ENSG00000241489 ENSG00000285953 ZNF830 COX14 LEPROTL1 SPOCK2 MIDEAS PCDHA6 EHMT1 INTS7 RCOR1 AP2B1 PSMD1 ENSG00000289697 UBQLN1
SLC31A1 RAB6A LRCH4 CNOT7 CSMD1 CREBRF TSPAN13 NIPBL PLAGL1 MAP2K1 PER3 XPOT GGCX ENSG00000254673 LATS1 COX7A2 DVL2 MYOM2 TMEM87A SHPRH TMEM168 ZC3H14 RTL6 DISP2 HELZ
SRSF5 SLC25A19 PARK7 OXR1 TRIB2 MYNN VRK1 FLI1 ZBTB4 RBL1 HTR3B NIPSNAP2 PLS3 NUP153 ATP6V0C RWDD2A CEBPB RBBP7 LARP4 USP25 CAPZA1 ERCC8 LHX1 KIF1C ATP1A3
TAX1BP1 LRRC32 CDC123 SPTBN4 SAP18 RBM24 APLP2 PSEN1 ZNF609 PAM CBX3 EXOC3 ORC6 PGM3 PELO BRMS1L SPG11 PRPF38B DOCK3 MRPL45 CHP1 PTPRF KLHL27 CACNA1D UBE2I
ID1 SORT1 SUV39H1 TNKS CXCR4 ZMAT2 ZFR HNRNPA1 AKAP12 ABHD13 FAM53B PDE1C PRTG DENND4A PON2 SGK3 CRTAP ENSG00000258864 PPP1R3B TFRC FGD6 PCBP2 KAZN BROX ENSG00000285505
MMADHC DOCK4 SNRNP200 BTG2 ARL6IP5 SUSD1 FBLN7 TRIM68 ABHD11 MTHFD1L HECTD4 LTAP1 LSS HDAC2 CPSF7 GLG1 DCAF17 PRR15 MRPL44 ZC3H6 PPP1R16B ARRDC3 NUFIP2 DDX6 ERBB4
KANK1 KCND3 RCC1 SMCHD1 ZDHHC17 ARID4A SCYL2 PSMA6 RAB6B MYBL1 NDST3 PEX3 USP1 AP5B1 SLC4A7 KDM3B LIN54 KIF5C JADE1 RPL23 ULK2 MYLIP ZSWIM6 USP14 MSH4
MARCHF3 COL18A1 CLOCK TSPYL5 DCUN1D3 CTTNBP2 HDIP1 BMP7 LRRC4 PLEKHA5 MST1R TASOR ZBTB37 ENSG00000283761 TLE4 SF3B3 ZC3H7B HMGB3 RHOT1 MAP3K1 SART3 CIMIP5 ZNF282 RAB21 CUL3
MAGED1 INPP5B ADAM23 ZWINT FRS2 EXOC4 CLPX CS PHC3 ABCG2 SCAI AP1B1 ADGRB3 ARHGAP11B LNPK CLCN3 SEMA3D PSD3 RHOB GOLPH3L PRKAG2 MAPK8 KCMF1 KGD4 KAT6B
SEC24A MLLT10 CPEB2 DGKH AUH ZBTB18 RAMP1 PRR18 NEFM ST3GAL6 BCL2L2-PABPN1 LOC128125822 ZNF778 UBA6 ADGRL4 NCOA1 URB2 THBS2 ZNF280D NADK2 NT5DC3 NCAPD3 CDH7 PSD2 GCC2
TAF1 VLDLR CAPRIN1 RPL37 GCLM CLCN5 POLDIP2 PREPL ENSG00000290183 TSC22D1 ALDH9A1 MALRD1 WNK1 DLGAP1 CRY1 TCF25 PGRMC1 SLC35E1 KLC2 MMS19 MOBP LMLN PKIA TNKS2 DICER1
LMNB2 TTC1 PCBP1 MAP3K20 DCHS2 DUSP1 MT-CO3 ESCO1 ARHGAP12 NAPEPLD SCAF8 TPR H2BC4 GNA12 ERO1B ASH1L MYSM1 EIF3J TMPO SPPL3 LAMB2 KLF12 NKTR ZBTB34 LRRC1
PXDN FJX1 POLR2D RBM25 KDM6A PTCHD1 PNMA3 KHNYN TM2D3 KMT2C PODXL MAP4K3 MBNL2 KLHL5 NEMP2 TIMP2 SERPINB9 RANBP6 ZNF736 ELP2 INTU RESF1 SPIRE1 AP4B1 LARP1
FEM1B HNRNPA1L2 NFIC PROSER1 TET3 PAK2 AQR AMOTL2 ANK2 KMT2A LGALS8 ZNF512B ZBED6 UBE2Z CACUL1 PDZD8 RABGAP1 ACADVL DCP2 CEPT1 TRIP13 PDCD7 FOXA2 BACE1 WDR76
ENSG00000276418 RBPMS FASTKD1 RPS6KA3 CCNT1 DENND1A CDH11 MOB1A KCTD12 SLC6A15 TRIM23 MRPL9 TUBE1 ZNF354C HOXC13 DOCK5 TRIM35 EDNRB PPP6R2 GALNT7 FBXO21 H2BC21 DYNC1I2 NSD1 SNTB2
MAVS RAPGEF6 TMEM127 MUL1 CAP2 MSMO1 CRY2 CTSH THOC7 ZBTB5 CRELD2 BAZ2A TRNAU1AP LONRF2 STRADB HSPG2 RPS10-NUDT3 EDEM3 ENSG00000290315 CEMIP MTX2 CBLN4 LIMA1 ICAM1 HSP90B1
RNASEH1 PDK2 USP4 COPG2 SYNE2 APLN NPHP3 TIAL1 SLC35B3 REPS2 ARHGAP26 ENSG00000260729 HSPA12A PHYHIPL RGS5 NF1 ATAD5 BLTP1 ENSG00000284946 NEDD4 CSNK2A1 KLHL24 EPDR1 RCL1 ANKRD40
ADCY1 GDE1 SLIT2 PTPRJ GOLGA5 C8orf76 NBEAL1 VPS36 SCCPDH CNOT6L KCNQ3 BMI1 NUP155 DYNC2LI1 NBEAL2 RAPGEF5 EIF3A VPS4B JUN SPRY2 CDC42BPA CEP43 PTPN1 MSL1 MAP3K8
CHD9 CALR ENSG00000266302 DYNC2I2 UVSSA RARS1 PXK ENC1 DLGAP5 FMNL2 CNOT10 PHACTR1 LRP12 TOP3A CAMK1D ANP32E TTYH2 AMFR PAPSS2 TP53INP1 IFFO2 IQGAP1 TNFRSF21 ORC3 SOX1
DYRK2 RBM27 GABBR2 DDR1 PLXNA1 PALLD C2CD5 ENSG00000284969 MAPK9 SLK ARHGAP11A ATP2B4 SETDB2 SNW1 BSN CRKL OTUD1 TVP23B CTCF PDF SERPINE1 WAPL NEXMIF DUSP19 MAPRE2
VAMP1 GPR155 PROSER3 LARP4B TMED8 BBX MYO5A FBXO11 LMTK2 PHLPP1 ZNRF1 USP34 KCNMB4 RRBP1 RNF146 SNAI2 SREBF2 ERC1 PRMT5 TENM2 COIL ECD ZNF536 HSPA4 GFRA1
DDAH1 AFF3 ZNF664 TBCEL LYSMD3 KCNK10 CSNK2B MTREX ZMPSTE24 CLDN7 CCNC CCDC66 ATP1B3 NAV1 OLFML2B TGFA UBE2F

Targets supported by HITS-CLIP, PAR-CLIP (196):
ADGRL2 ADRB2 ANKRD17 ANXA11 AP1G1 APEX1 ARF1 ARF4 ARHGAP1 ARID1A ARID2 ARID5B ATF7IP ATG3 ATL2 ATP6V0A2 ATP8B1 ATXN7L3 ATXN7L3B AUP1 B4GALT6 BACH1 BCL2L11 BEX4 BRD2
BUB3 BZW1 CAD CAMSAP2 CBX5 CBX6 CCT6A CDV3 CEMIP2 CEP78 CLSTN1 CLTC CNOT1 CREBBP CREBL2 CRIM1 CTDSPL2 DDHD1 DDX3X DENND1B DENND4B DHX15 DIP2B DLG1 DNAJB1
DST DYNC1H1 DYNLL2 EEF1G EFNA1 EFR3A EIF4B EML4 ESD ETS2 ETV5 EXOC5 FBXO45 FHDC1 FLNB FNBP1L FNDC3B FZD6 GANAB GDI1 GPRC5A GRB10 GSK3B H4C3 HADHA
HAPSTR1 HIPK3 HSP90AA1 HSP90AB1 INO80 IPO7 ITGA2 JAG1 KBTBD6 KDM2A KIF18A KIF23 LMO3 LSM14A LZTS2 MAK16 MAP2K4 MEAF6 MED13 MEF2D MIER3 MORF4L2 MSH2 MTMR6 MYL12A
MYO1B NCAM1 NECAB1 NOTCH2 NPTX1 NR1D2 NUCKS1 NUP85 NUP88 OTUD7B PABPC1 PCLO PDXK PEA15 PI4KB PIP4K2A PMEPA1 POGZ PPM1K PPP2R5E PPP4R2 PPTC7 PSMB1 PTPRK PUM1
PURA PXN RAP1A RBM39 RC3H2 RELCH RHOA RNF11 RNF220 RNF44 RPS3 RUVBL1 SCD SEC23A SEC24C SELENOT SEPTIN2 SERINC1 SESN3 SKIL SLAIN2 SLC19A2 SLC38A2 SLC6A6 SLC7A1
SMARCA4 SMARCD1 SMC1A SMIM13 SNRPD1 SNX12 SON SP1 SPAG9 SPCS3 SPECC1L SREBF1 SSU72 STK24 SYPL1 TASOR2 THBS1 TMCO1 TMEM101 TMEM245 TOP1 TRAM1 TRIB1 TRUB1 UBAP2L
UBE2Q1 UBXN2B UHMK1 UQCRB USP13 WTAP XPO4 XPO7 YWHAB YWHAE YWHAG ZFHX3 ZFX ZFYVE21 ZKSCAN1 ZMIZ1 ZNF281 ZNF292 ZNF462 ZNF521 ZNF687

Targets supported by HITS-CLIP, qCLASH (1):
SMURF2

Targets supported by Microarrays, Western Blot (1):
- MGMT (O-6-methylguanine-DNA methyltransferase)

Targets supported by PAR-CLIP (256):
OTUB2, CCN1, FOSB, DHCR24, EIF1, NOPCHAP1, VDAC2, EP400, USP31, HSPA5, ITGA6, GPRC5B, MLPH, PPT2, GNL1, SERPINB1, NR6A1, PSAT1, ITGB8, H3-3B, MTX3, SYNCRIP, AFF4, RNPEP, PFN2,
AKT2, ITCH, LYSET, NAA20, ESS2, PLA2G15, TUSC2, C2orf69, FLOT1, SF1, AGPAT5, STMN1, EMC8, MEX3C, HNRNPUL1, UBR4, STT3A, NCAPH, ZCCHC14, SLC35F2, ATP1B1, TICRR, NSDHL, TMEM64, CXCL6,
MSH6, TTN, PEG10, CFL1, NECTIN4, TRIM4, UTP4, PLEKHM2, CDKN1B, PUS10, LSM11, BCL11A, NAA50, ILF3, PDE4D, FASN, BCAT2, TPP1, MED31, PPP1R11, IMPDH1, B4GALT3, LURAP1L, ECEL1, PBK,
ZNF680, AKR1A1, MGAT3, IP6K2, CREBZF, ZNF639, YTHDF1, COASY, UBN1, ADH5, TONSL, ELK3, M6PR, CLDN11, YWHAZ, ATP6V1D, SCN4A, RAN, POM121, CCNB1, BOLA3, EFCAB14, COX7B, OSER1, MRPS7,
ANKRD18B, DNAJC9, NFYC, PROM2, ASB6, TARDBP, PAQR5, GOLGB1, MYO18A, EMC7, MTNAP1, OAS3, SRI, RAB8A, TOMM5, LGALSL, ABCF3, TTI1, RPAP3, CCT5, SLC25A36, ATP6V1B2, EMP2, KIF18B, MCL1,
DDA1, MKI67, RBM22, PER1, CUL1, WASHC4, SIPA1L1, TENT5A, SHOC2, INTS15, AAK1, PCID2, PFKFB4, ATP13A3, ZNF706, ODC1, MAGOH, FLOT2, CSTF2T, NAP1L4, ATP1A1, SRRM2, GBF1, SDC1, GDF15,
BAG4, PSMA7, EIF2S3, IPO4, SLC25A39, CCND3, GRAMD1B, MGST3, ENO1, DDX3Y, HCFC1, CCT3, PRNP, SMPD4, EIF1AX, ATP5PB, ZNF518A, RNF182, NADK, NUP62, LUZP1, C5orf22, CHAMP1, MXD4, CSDE1,
TGFBRAP1, AKIRIN1, SNIP1, HGS, PISD, MTPN, CCT4, RLIM, CPNE8, PA2G4, H2AZ2, MEST, PICALM, KDM4B, LIPA, TMEM156, PMP22, RRS1, ERBB3, RBM47, FARP1, ERGIC1, DCBLD2, RPL3, TGFBR3,
SBNO1, C8orf33, TSC1, CLTA, WDR6, TXLNG, ADAM19, ABRAXAS2, EMC2, STC2, RNF141, ATOSA, RTN4, SMPDL3B, PLOD2, ACTA1, TXNDC16, CTSC, PPP1R15B, CHUK, SHARPIN, PDE3A, RFX5, WSB2, TXNL4B,
MRPL37, PRXL2B, H2BC26, LGALS3BP, RANGRF, PLAU, IFITM3, ATP6AP2, POLR3F, ADORA2B, CHAF1A, NIT2, BLTP2, IFT172, YY1, BUB1, USP42, TMEM209, ARPP19, FAM120C, FBN1, PKM, SMARCE1, MRPS35, SMIM7,
C11orf58, ELFN2, GALNT2, FBXL2, LSM1, SUMO2

microRNA: hsa-let-7f-2-3p
